Disease: maturity-onset diabetes of the young type 6
Species: Rattus norvegicus
Database: Alliance of Genome Resources disease annotations
Description: A maturity-onset diabetes of the young that has material basis in heterozygous mutation in the NEUROD1 gene on chromosome 2q31.
Identifier: DOID:0111104
Synonyms: maturity-onset diabetes of the young, type VI; MODY6; MODY, type 6
Parent terms: is a maturity-onset diabetes of the young
Evidence codes: IEA electronic annotation

Associated genes (1):
- Neurod1 (neuronal differentiation 1): implicated via orthology, IEA based on NEUROD1 (Hsa)
